Organism: Homo sapiens
Source: Probes & Drugs

Targets (5):
- ACKR3 (atypical chemokine receptor 3): cellular pActivity 5.83
- OPRK1 (opioid receptor kappa 1): biochemical pActivity 5.62
- OPRM1 (opioid receptor mu 1): biochemical pActivity 5.75
- SIGMAR1 (sigma receptor chaperone 1): biochemical pActivity 7.92
- TMEM97 (transmembrane protein 97): biochemical pActivity 8.0

Compound: PD242876
